# negative regulation of translation (GO:0017148)

Organism: Rattus norvegicus
Source: miEAA, GO Annotations indirect mature

microRNAs (1):
rno-miR-141-3p
